negative regulation of binding
Homo sapiens, Harmonizome dataset GO Biological Process Annotations 2015

Any process that stops or reduces the rate or extent of binding, the selective interaction of a molecule with one or more specific sites on another molecule. (Gene Ontology, GO_0051100)

Link: http://amigo.geneontology.org/amigo/term/GO:0051100
Set type: biological process

Genes (108):
- ADAM15 (ADAM metallopeptidase domain 15)
- ADIPOQ (adiponectin, C1Q and collagen domain containing)
- ADRB2 (adrenoceptor beta 2)
- ADRB3 (adrenoceptor beta 3)
- ANKRD33 (ankyrin repeat domain 33)
- ANXA2 (annexin A2)
- ARRB2 (arrestin beta 2)
- AURKA (aurora kinase A)
- AURKB (aurora kinase B)
- BAX (BCL2 associated X, apoptosis regulator)
- BTAF1 (B-TFIID TATA-box binding protein associated factor 1)
- CAMK1 (calcium/calmodulin dependent protein kinase I)
- CARM1 (coactivator associated arginine methyltransferase 1)
- CAV1 (caveolin 1)
- CCL23 (C-C motif chemokine ligand 23)
- CCM2L (CCM2 like scaffold protein)
- CRTAC1 (cartilage acidic protein 1)
- CTNNBIP1 (catenin beta interacting protein 1)
- CYP2D6 (cytochrome P450 family 2 subfamily D member 6 (gene/pseudogene))
- DAB2 (DAB adaptor protein 2)
- DDIT3 (DNA damage inducible transcript 3)
- DVL1 (dishevelled segment polarity protein 1)
- E2F1 (E2F transcription factor 1)
- EPB41L5 (erythrocyte membrane protein band 4.1 like 5)
- GATA1 (GATA binding protein 1)
- GOLGA2 (golgin A2)
- GSK3B (glycogen synthase kinase 3 beta)
- GTPBP4 (GTP binding protein 4)
- GZMA (granzyme A)
- HABP4 (hyaluronan binding protein 4)
- HAND1 (heart and neural crest derivatives expressed 1)
- HAND2 (heart and neural crest derivatives expressed 2)
- HEY1 (hes related family bHLH transcription factor with YRPW motif 1)
- HEY2 (hes related family bHLH transcription factor with YRPW motif 2)
- HMGA2 (high mobility group AT-hook 2)
- HMOX1 (heme oxygenase 1)
- HSPA5 (heat shock protein family A (Hsp70) member 5)
- ID1 (inhibitor of DNA binding 1)
- ID2 (inhibitor of DNA binding 2)
- IFI16 (interferon gamma inducible protein 16)
- IFIT1 (interferon induced protein with tetratricopeptide repeats 1)
- IFIT2 (interferon induced protein with tetratricopeptide repeats 2)
- IL10 (interleukin 10)
- ISL1 (ISL LIM homeobox 1)
- ITGA4 (integrin subunit alpha 4)
- ITGB1BP1 (integrin subunit beta 1 binding protein 1)
- JAK2 (Janus kinase 2)
- JUN (Jun proto-oncogene, AP-1 transcription factor subunit)
- KDM1A (lysine demethylase 1A)
- LEF1 (lymphoid enhancer binding factor 1)
- LHX2 (LIM homeobox 2)
- LRPAP1 (LDL receptor related protein associated protein 1)
- LRRK2 (leucine rich repeat kinase 2)
- MAD2L2 (mitotic arrest deficient 2 like 2)
- MAPK3 (mitogen-activated protein kinase 3)
- MAPK8 (mitogen-activated protein kinase 8)
- MDFI (MyoD family inhibitor)
- MEPCE (methylphosphate capping enzyme)
- MITD1 (microtubule interacting and trafficking domain containing 1)
- MSX1 (msh homeobox 1)
- MSX2 (msh homeobox 2)
- NEK2 (NIMA related kinase 2)
- NES (nestin)
- NFKBIA (NFKB inhibitor alpha)
- NKX3-1 (NK3 homeobox 1)
- NOG (noggin)
- P2RY1 (purinergic receptor P2Y1)
- PARK7 (Parkinsonism associated deglycase)
- PER2 (period circadian regulator 2)
- PEX14 (peroxisomal biogenesis factor 14)
- PEX19 (peroxisomal biogenesis factor 19)
- PLN (phospholamban)
- PPARA (peroxisome proliferator activated receptor alpha)
- PRKCD (protein kinase C delta)
- PSEN2 (presenilin 2)
- PTPRF (protein tyrosine phosphatase receptor type F)
- RALB (RAS like proto-oncogene B)
- RSF1 (remodeling and spacing factor 1)
- RUVBL2 (RuvB like AAA ATPase 2)
- SENP2 (SUMO specific peptidase 2)
- SIN3A (SIN3 transcription regulator family member A)
- SLN (sarcolipin)
- SLPI (secretory leukocyte peptidase inhibitor)
- SMO (smoothened, frizzled class receptor)
- SORL1 (sortilin related receptor 1)
- SOX11 (SRY-box transcription factor 11)
- SP100 (SP100 nuclear body protein)
- SPAG9 (sperm associated antigen 9)
- SRI (sorcin)
- STUB1 (STIP1 homology and U-box containing protein 1)
- SUMO1 (small ubiquitin like modifier 1)
- TDG (thymine DNA glycosylase)
- TEX14 (testis expressed 14, intercellular bridge forming factor)
- TFAP4 (transcription factor AP-4)
- TLE5 (TLE family member 5, transcriptional modulator)
- TMBIM6 (transmembrane BAX inhibitor motif containing 6)
- TMC8 (transmembrane channel like 8)
- TNKS (tankyrase)
- TWIST2 (twist family bHLH transcription factor 2)
- USP33 (ubiquitin specific peptidase 33)
- WAPL (WAPL cohesin release factor)
- WFIKKN1 (WAP, follistatin/kazal, immunoglobulin, kunitz and netrin domain containing 1)
- WFIKKN2 (WAP, follistatin/kazal, immunoglobulin, kunitz and netrin domain containing 2)
- YBX2 (Y-box binding protein 2)
- ZFP90 (ZFP90 zinc finger protein)
- ZFPM1 (zinc finger protein, FOG family member 1)
- ZNF462 (zinc finger protein 462)
- ZNF675 (zinc finger protein 675)
